Organism: Mus musculus (genes given as human orthologs)
Source: Harmonizome dataset MGI Mouse Phenotype Associations 2023
Set type: phenotype
Association: gene-phenotype associations from phenotyping studies of knockout mice
Measurement: association by various assays depending on phenotype

Genes (8):
CD200R1L, JCHAIN, KHSRP, KLRK1, NCR1, TLR2, TNFRSF10D, USP49

Gene set: decreased susceptibility to Herpesvirales infection induced morbidity/mortality
decreased likelihood that an organism will display the expected moribund state caused by a Herpesvirales infection or from components of or toxins produced by a virus from this Order (Medical Subject Headings)
